# GO0004177 aminopeptidase activity

Organism: Homo sapiens
Source: miEAA, miRWalk GO mature

microRNAs (38):
- hsa-miR-935
- hsa-miR-1296-5p
- hsa-miR-155-5p
- hsa-miR-122-5p
- hsa-miR-30e-3p
- hsa-miR-16-5p
- hsa-miR-484
- hsa-miR-877-5p
- hsa-miR-744-5p
- hsa-let-7c-5p
- hsa-miR-27b-3p
- hsa-let-7b-5p
- hsa-miR-106b-5p
- hsa-miR-30c-5p
- hsa-miR-93-5p
- hsa-miR-92a-3p
- hsa-miR-186-5p
- hsa-miR-423-3p
- hsa-miR-125b-5p
- hsa-miR-148b-3p
- hsa-miR-222-3p
- hsa-miR-24-3p
- hsa-miR-34a-5p
- hsa-miR-335-5p
- hsa-miR-320a-3p
- hsa-miR-1226-3p
- hsa-miR-140-5p
- hsa-miR-615-3p
- hsa-miR-124-3p
- hsa-miR-146a-5p
- hsa-miR-26b-5p
- hsa-miR-30a-5p
- hsa-miR-191-3p
- hsa-miR-361-5p
- hsa-let-7a-5p
- hsa-miR-18a-3p
- hsa-miR-181a-5p
- hsa-miR-1-3p
